# NCI-SNU-16

Organism: Homo sapiens
Source: Harmonizome dataset GDSC Cell Line Gene Expression Profiles
Set type: cell line
Association: gene-cell line associations by differential expression of gene across cell lines
Measurement: gene expression by microarray

High expression (241):
FCGBP APIP FGFR2 CAPN9 SLC1A2 BTNL3 ATP9B LGALS4 RDH16 DDX28 GPD1L PDHX MPST SLC28A2 GTF3C5 MEP1A NCOR1 LRFN4 MAP3K15 AAAS PUS1 NOP56 ELMO3 GTF2H3 MEP1B
ERN2 GATM PHACTR4 CA9 CAPN5 TRIM10 UNC93A SULT1B1 TFR2 HEPH CHST5 EPHB4 CYP2C18 PCK2 ARAF TTC19 EIF3B PVT1 BZW2 TTLL12 COMMD9 ATP8B1 SORD SLC17A4 DHRS4
CBLC FOXD2 PIWIL1 B4GALT2 CD44 ANXA13 MAPK3 MRPS35 HBB NPC1L1 LILRB5 PLCB3 COQ8A ZNF239 SMG7 CEP170B IL22RA1 TIMM44 REC8 RNASE4 NOC2L CYP4F12 POLR3B MYO1A PPP1R13B
HIRA CARM1 DAZAP1 TST ACOT11 MLXIP OR2B2 ZNF276 RBM10 TAAR3P DMXL2 ARHGEF16 ALB ATXN7L1 DVL1 GMDS DOCK6 GATA4 LMNB2 TM4SF20 CLCN1 PTK6 CPNE7 ENTPD5 ACF
ELOVL1 ABCA3 HSD11B2 TLN2 APEX1 POF1B VIL1 ESRRA NLE1 SOWAHC SERPINA2 CLDN18 AKAP1 HAAO LAD1 GNL3 CDK10 PRDM9 SI ERMAP GPA33 QTRT1 CDH17 IPO4 CDX1
MAOA WWP2 MYO15B UGT2B15 GATAD2A DNAJC11 TEP1 IMPDH1 CYP2B7P NUBPL RNASE1 FMO5 GIPC2 CES2 GRIN2D OR2W1 AKR1C4 MUTYH MYBPC3 KCNQ4 RBP4 OR7A17 CYP2C9 SLC9A1 RALA
APOB HSPB6 HNF1A LOC399491 ITPK1 ARHGEF10L SNHG3 LGALS2 SLC13A1 AKR7A3 IL1R2 BCL2L14 FOLH1 KIAA0894 FSHB FABP2 ELAPOR1 ICA1 PIGL CDC42EP1 CALML4 AFP FUT2 CYP2B6 FABP1
LRRC31 HDHD3 RCC1 HMGCS2 EIF5 PIK3C2B HBZ MNX1 BRCC3 MACROD1 CRYBA1 ASL POMT2 RNF186 BCO1 TFF1 SYN2 ACAD10 FAM215A ZFR2 LTK SIDT2 GUCY2C KHNYN SSRP1
PLP2 DNAJC2 CCNP CYP4F3 PRSS3 METTL8 TOX3 CTRL TM9SF3 SLC43A1 RABGGTA TIMM9 ORC5 CAD KCNH4 HYAL1 HRG MUC3B PUS7 SIDT1 FOLH1B DUS2 KRT35 ESRP2 LLGL2
PTPN18 SGK2 FAM86C1P TUBAL3 ZCCHC14 TRIM15 HBA1 UPF1 CASP6 CCNB1IP1 IL13RA1 INTS11 SLC1A5 AGR2 HBA2 FZD5

Low expression (121):
- TMEM39A (transmembrane protein 39A)
- CASP1 (caspase 1)
- ERGIC2 (ERGIC and golgi 2)
- SRPK2 (SRSF protein kinase 2)
- MED7 (mediator complex subunit 7)
- PJA2 (praja ring finger ubiquitin ligase 2)
- LEMD3 (LEM domain containing 3)
- WASHC3 (WASH complex subunit 3)
- ZNF143 (zinc finger protein 143)
- ACYP2 (acylphosphatase 2)
- CHMP5 (charged multivesicular body protein 5)
- YPEL5 (yippee like 5)
- GALNT10 (polypeptide N-acetylgalactosaminyltransferase 10)
- ODF2 (outer dense fiber of sperm tails 2)
- ELMO2 (engulfment and cell motility 2)
- CDK17 (cyclin dependent kinase 17)
- TOMM22 (translocase of outer mitochondrial membrane 22)
- SENP2 (SUMO specific peptidase 2)
- FZD7 (frizzled class receptor 7)
- SEC14L1 (SEC14 like lipid binding 1)
- HIP1 (huntingtin interacting protein 1)
- PRKAR1A (protein kinase cAMP-dependent type I regulatory subunit alpha)
- PIK3R4 (phosphoinositide-3-kinase regulatory subunit 4)
- MAGEH1 (MAGE family member H1)
- KAT2B (lysine acetyltransferase 2B)
- SEC24B (SEC24 homolog B, COPII component)
- COL11A2 (collagen type XI alpha 2 chain)
- APOLD1 (apolipoprotein L domain containing 1)
- TMPRSS15 (transmembrane serine protease 15)
- BAHD1 (bromo adjacent homology domain containing 1)
- ARL1 (ARF like GTPase 1)
- ORAI2 (ORAI calcium release-activated calcium modulator 2)
- AP4E1 (adaptor related protein complex 4 subunit epsilon 1)
- PSMB7 (proteasome 20S subunit beta 7)
- COL18A1 (collagen type XVIII alpha 1 chain)
- PAFAH1B2 (platelet activating factor acetylhydrolase 1b catalytic subunit 2)
- CNOT2 (CCR4-NOT transcription complex subunit 2)
- RAB23 (RAB23, member RAS oncogene family)
- CHUK (component of inhibitor of nuclear factor kappa B kinase complex)
- MAP6D1 (MAP6 domain containing 1)
- FKBP15 (FKBP prolyl isomerase family member 15)
- CCDC88A (coiled-coil and HOOK domain protein 88A)
- CPQ (carboxypeptidase Q)
- KCNJ2 (potassium inwardly rectifying channel subfamily J member 2)
- PPP1R12A (protein phosphatase 1 regulatory subunit 12A)
- M6PR (mannose-6-phosphate receptor, cation dependent)
- CEP170 (centrosomal protein 170)
- IFNAR1 (interferon alpha and beta receptor subunit 1)
- RAB28 (RAB28, member RAS oncogene family)
- ICAM4 (intercellular adhesion molecule 4 (Landsteiner-Wiener blood group))
- NDUFB5 (NADH:ubiquinone oxidoreductase subunit B5)
- VEGFC (vascular endothelial growth factor C)
- MAP3K2 (mitogen-activated protein kinase kinase kinase 2)
- SUPT4H1 (SPT4 homolog, DSIF elongation factor subunit)
- ZBTB11 (zinc finger and BTB domain containing 11)
- RNF19A (ring finger protein 19A, RBR E3 ubiquitin protein ligase)
- SEC62 (SEC62 preprotein translocation factor)
- MYO9A (myosin IXA)
- STRAP (serine/threonine kinase receptor associated protein)
- CTSK (cathepsin K)
- RNF4 (ring finger protein 4)
- NXN (nucleoredoxin)
- RDX (radixin)
- IFI6 (interferon alpha inducible protein 6)
- MYL6B (myosin light chain 6B)
- GNB5 (G protein subunit beta 5)
- TUBB6 (tubulin beta 6 class V)
- NCK1 (NCK adaptor protein 1)
- RECQL (RecQ like helicase)
- TBC1D15 (TBC1 domain family member 15)
- ASB7 (ankyrin repeat and SOCS box containing 7)
- DNAJA1 (DnaJ heat shock protein family (Hsp40) member A1)
- CETN3 (centrin 3)
- ARFGAP3 (ARF GTPase activating protein 3)
- FNBP1 (formin binding protein 1)
- SNRPF (small nuclear ribonucleoprotein polypeptide F)
- MYO5A (myosin VA)
- MDH1 (malate dehydrogenase 1)
- NUDT21 (nudix hydrolase 21)
- ATP6V1G1 (ATPase H+ transporting V1 subunit G1)
- ABRAXAS2 (abraxas 2, BRISC complex subunit)
- GABARAP (GABA type A receptor-associated protein)
- RBMS2 (RNA binding motif single stranded interacting protein 2)
- ATOX1 (antioxidant 1 copper chaperone)
- ATP6V0E1 (ATPase H+ transporting V0 subunit e1)
- ERCC4 (ERCC excision repair 4, endonuclease catalytic subunit)
- NDUFA2 (NADH:ubiquinone oxidoreductase subunit A2)
- SKP1 (S-phase kinase associated protein 1)
- RNASEL (ribonuclease L)
- MAP2K4 (mitogen-activated protein kinase kinase 4)
- FBXL5 (F-box and leucine rich repeat protein 5)
- MED21 (mediator complex subunit 21)
- FOCAD (focadhesin)
- OSBPL8 (oxysterol binding protein like 8)
- RPL26L1 (ribosomal protein L26 like 1)
- RAB21 (RAB21, member RAS oncogene family)
- DONSON (DNA replication fork stabilization factor DONSON)
- GNL1 (G protein nucleolar 1)
- RNF14 (ring finger protein 14)
- PPP1R9A (protein phosphatase 1 regulatory subunit 9A)
- OSTM1 (osteoclastogenesis associated transmembrane protein 1)
- DENND5A (DENN domain containing 5A)
- TTC4 (tetratricopeptide repeat domain 4)
- NOTCH4 (notch receptor 4)
- PGGT1B (protein geranylgeranyltransferase type I subunit beta)
- PHEX (phosphate regulating endopeptidase X-linked)
- DDX47 (DEAD-box helicase 47)
- SATB1 (SATB homeobox 1)
- ZDHHC17 (zDHHC palmitoyltransferase 17)
- IL1RAP (interleukin 1 receptor accessory protein)
- POU4F2 (POU class 4 homeobox 2)
- SLC35A5 (solute carrier family 35 member A5)
- FBXO38 (F-box protein 38)
- TWSG1 (twisted gastrulation BMP signaling modulator 1)
- ARHGEF15 (Rho guanine nucleotide exchange factor 15)
- CSRP2 (cysteine and glycine rich protein 2)
- CREBL2 (cAMP responsive element binding protein like 2)
- TMED7 (transmembrane p24 trafficking protein 7)
- APC (APC regulator of Wnt signaling pathway)
- AGPAT4 (1-acylglycerol-3-phosphate O-acyltransferase 4)
- APOE (apolipoprotein E)
